# PAB1

Organism: Saccharomyces cerevisiae
Source: Enrichr library PPI Hub Proteins
Set type: proteins that physically interact with the named protein or belong to its complex
Resource: http://amp.pharm.mssm.edu/X2K

Genes (162):
SSN8, LSM4, CBK1, CDC27, SUP35, RPO31, PIN4, VPS30, GTR2, TAF13, PAM1, MDJ1, SLC1, ARF2, ERO1, GIS2, HTA2, DPB3, SNF6, DSF2, BEM1, GAR1, RRP42, SEN1, CEF1,
CBC2, UTP9, PAN3, CID13, CBF5, APM1, AIM45, RPO26, SET2, YNK1, SNF5, SMC3, SGV1, FUN19, CWC23, SLF1, LUC7, THG1, LAA1, SGN1, NMD4, ABD1, POL12, TEF4, ORC1,
PUB1, PUF3, HRP1, SPT15, FUR4, LSM8, PRP6, FIP1, GYP7, BRL1, HHF1, CCR4, RRP45, PRK1, HTB2, HSP82, IDP1, RRP46, SBP1, RPD3, THP2, GET3, MPE1, VIP1, DPB4,
TPA1, HMG2, OLE1, SSB2, NAM8, RPA12, RBG2, PRP40, HSC82, LSM3, RVB2, YSH1, NOP13, SRB6, PCF11, CDC60, BRR2, HCA4, PRP21, NCL1, NTH1, SNP1, GCD14, HPR1, DNM1,
IMD3, STE11, SMX3, PAT1, LSM2, ARD1, SPO7, TIF4632, CDC33, PAN2, NAB3, TSR1, HTB1, TEF1, CUS1, ZDS2, IMD4, CDC45, CWC2, CYC3, MAK21, POP6, PRP45, PRP43, MAK5,
DPB2, AAR2, TIF4631, ORC2, NEW1, CTF18, SEC23, GND1, UBP14, PRP8, BOI1, AIR2, NAB6, GAA1, SMB1, NRD1, YAK1, TAF1, SWI1, YHC1, PBP2, STO1, CCL1, ORC5, RAD16,
NHP2, ICE2, EDE1, YBP1, PWP2, NOP4, EGD2, MFT1, SUA7, MHR1, YJU2, PUS7
